chemical compound accumulation: increased (reactive nitrogen species)
Saccharomyces cerevisiae S288C, Saccharomyces Genome Database phenotype annotations

Parent terms: is a chemical compound accumulation: increased

Genes whose perturbation gives this phenotype (1):
- SSC1 (Hsp70 family ATPase SSC1): conditional, classical genetics, increase in cellular ROS levels; 15-20% PMID:22544056; conditional, classical genetics, permissive temperature, increase in cellular ROS levels; 15-20% PMID:22544056
